colorectal cancer
Homo sapiens, Harmonizome dataset KEGG Pathways

A large intestine cancer that is located in the colon and/or located in the rectum. (Experimental Factor Ontology, EFO_0005842)

Link: http://www.genome.jp/kegg/pathway/hsa/hsa05210.html
Set type: pathway
Association: protein-pathway associations from curated pathways
Measurement: association by literature curation

Genes (84):
- MSH2 (mutS homolog 2)
- FZD8 (frizzled class receptor 8)
- JUN (Jun proto-oncogene, AP-1 transcription factor subunit)
- FZD5 (frizzled class receptor 5)
- DVL2 (dishevelled segment polarity protein 2)
- TGFB3 (transforming growth factor beta 3)
- IGF1R (insulin like growth factor 1 receptor)
- TCF7L1 (transcription factor 7 like 1)
- CYCS (cytochrome c, somatic)
- AXIN2 (axin 2)
- BRAF (B-Raf proto-oncogene, serine/threonine kinase)
- PIK3R3 (phosphoinositide-3-kinase regulatory subunit 3)
- SMAD3 (SMAD family member 3)
- MET (MET proto-oncogene, receptor tyrosine kinase)
- MAPK9 (mitogen-activated protein kinase 9)
- BIRC5 (baculoviral IAP repeat containing 5)
- PIK3CB (phosphatidylinositol-4,5-bisphosphate 3-kinase catalytic subunit beta)
- APC (APC regulator of Wnt signaling pathway)
- PDGFRB (platelet derived growth factor receptor beta)
- CCND1 (cyclin D1)
- AKT1 (AKT serine/threonine kinase 1)
- FZD9 (frizzled class receptor 9)
- MAPK1 (mitogen-activated protein kinase 1)
- APPL1 (adaptor protein, phosphotyrosine interacting with PH domain and leucine zipper 1)
- CASP9 (caspase 9)
- RAC3 (Rac family small GTPase 3)
- MSH6 (mutS homolog 6)
- PIK3CD (phosphatidylinositol-4,5-bisphosphate 3-kinase catalytic subunit delta)
- PIK3R1 (phosphoinositide-3-kinase regulatory subunit 1)
- PIK3R2 (phosphoinositide-3-kinase regulatory subunit 2)
- BAD (BCL2 associated agonist of cell death)
- TGFB2 (transforming growth factor beta 2)
- SOS2 (SOS Ras/Rho guanine nucleotide exchange factor 2)
- ACVR1C (activin A receptor type 1C)
- TGFBR1 (transforming growth factor beta receptor 1)
- TGFBR2 (transforming growth factor beta receptor 2)
- FZD1 (frizzled class receptor 1)
- BAX (BCL2 associated X, apoptosis regulator)
- TGFB1 (transforming growth factor beta 1)
- PIK3R5 (phosphoinositide-3-kinase regulatory subunit 5)
- TP53 (tumor protein p53)
- ACVR1B (activin A receptor type 1B)
- MLH1 (mutL homolog 1)
- AKT3 (AKT serine/threonine kinase 3)
- CASP3 (caspase 3)
- APC2 (APC regulator of Wnt signaling pathway 2)
- DCC (DCC netrin 1 receptor)
- MAP2K1 (mitogen-activated protein kinase kinase 1)
- RAF1 (Raf-1 proto-oncogene, serine/threonine kinase)
- FZD6 (frizzled class receptor 6)
- RALGDS (ral guanine nucleotide dissociation stimulator)
- BCL2 (BCL2 apoptosis regulator)
- AKT2 (AKT serine/threonine kinase 2)
- TCF7L2 (transcription factor 7 like 2)
- SMAD4 (SMAD family member 4)
- FZD3 (frizzled class receptor 3)
- GRB2 (growth factor receptor bound protein 2)
- DVL3 (dishevelled segment polarity protein 3)
- PIK3CG (phosphatidylinositol-4,5-bisphosphate 3-kinase catalytic subunit gamma)
- MSH3 (mutS homolog 3)
- MAPK3 (mitogen-activated protein kinase 3)
- ARAF (A-Raf proto-oncogene, serine/threonine kinase)
- MAPK10 (mitogen-activated protein kinase 10)
- RAC2 (Rac family small GTPase 2)
- MYC (MYC proto-oncogene, bHLH transcription factor)
- PIK3CA (phosphatidylinositol-4,5-bisphosphate 3-kinase catalytic subunit alpha)
- FZD7 (frizzled class receptor 7)
- FZD2 (frizzled class receptor 2)
- RAC1 (Rac family small GTPase 1)
- AXIN1 (axin 1)
- DVL1 (dishevelled segment polarity protein 1)
- FOS (Fos proto-oncogene, AP-1 transcription factor subunit)
- KRAS (KRas proto-oncogene, GTPase)
- TCF7 (transcription factor 7)
- LEF1 (lymphoid enhancer binding factor 1)
- SOS1 (SOS Ras/Rac guanine nucleotide exchange factor 1)
- FZD10 (frizzled class receptor 10)
- PDGFRA (platelet derived growth factor receptor alpha)
- EGFR (epidermal growth factor receptor)
- CTNNB1 (catenin beta 1)
- FZD4 (frizzled class receptor 4)
- MAPK8 (mitogen-activated protein kinase 8)
- SMAD2 (SMAD family member 2)
- GSK3B (glycogen synthase kinase 3 beta)
